microRNA set: PIN1
Species: Homo sapiens
Database: miEAA, miRTarBase mature

microRNAs (56):
hsa-miR-30c-2-3p hsa-miR-491-5p hsa-miR-200b-3p hsa-miR-5698 hsa-miR-4723-5p hsa-miR-6742-5p hsa-miR-296-5p hsa-miR-140-5p hsa-miR-3916 hsa-miR-484 hsa-miR-6878-5p hsa-miR-2392 hsa-miR-6870-5p hsa-miR-5187-5p hsa-miR-4525 hsa-miR-625-5p hsa-miR-4733-5p hsa-miR-4781-5p hsa-miR-1275 hsa-miR-4700-5p hsa-miR-4302 hsa-miR-3679-5p hsa-miR-5010-5p hsa-miR-6731-5p hsa-miR-486-3p
hsa-miR-744-5p hsa-miR-4447 hsa-miR-8485 hsa-miR-30c-1-3p hsa-miR-8085 hsa-miR-3125 hsa-miR-199b-5p hsa-miR-4472 hsa-miR-6870-3p hsa-miR-6775-5p hsa-miR-574-3p hsa-miR-3605-5p hsa-miR-1255a hsa-miR-3151-5p hsa-miR-199a-5p hsa-miR-4320 hsa-miR-6721-5p hsa-miR-6788-5p hsa-miR-1255b-5p hsa-miR-6501-3p hsa-miR-6871-5p hsa-miR-200c-3p hsa-miR-6796-5p hsa-miR-873-5p hsa-miR-6859-5p
hsa-miR-5090 hsa-miR-874-3p hsa-miR-4665-5p hsa-miR-324-5p hsa-miR-1185-5p hsa-miR-7111-5p
